Organism: Saccharomyces cerevisiae S288C
Source: Gene Ontology annotations
Aspect: biological process
Evidence codes: IGI genetic interaction

Genes annotated directly (2):
- RSR1 (Ras family GTPase RSR1): involved in, IGI with CDC24 (occurs in site of polarized growth; has input CDC24) PMID:14872283
- TOS2 (Tos2p): involved in, IGI with CDC24 (occurs in site of polarized growth; has input CDC24) PMID:14872283

Further genes annotated to more specific terms (38):
BRE5, BST1, DID4, EMP24, EPS1, ERD1, ERD2, ERP1, ERP2, ERP3, ERP4, FAR1, FUS1, GZF3, NUM1, OXR1, PEP8, PTP2, RER1, SDS22, SSO1, SSO2, SVP26, TCB1, TCB2,
TCB3, UBP3, VPS1, VPS13, VPS15, VPS27, VPS35, VPS36, VPS4, VPS5, VPS74, WTM1, YOS9

GO term: maintenance of protein location in cell
Any process in which a protein is maintained in a specific location within, or in the membrane of, a cell, and is prevented from moving elsewhere.
Identifier: GO:0032507
Parent terms: is a maintenance of protein location; is a maintenance of location in cell
Child terms with annotated genes: maintenance of protein location in cell cortex (2); protein retention in Golgi apparatus (15); maintenance of protein localization in organelle (19); maintenance of protein location in membrane (2)
